# Convulsive Seizures

Organism: Homo sapiens
Source: DisGeNET, curated associations
Class: Sign or Symptom

Associated genes (101):
- LEP (leptin): score 0.31; CTD; 1 papers
- NPY (neuropeptide Y): score 0.31; CTD; 3 papers
- SLC2A1 (solute carrier family 2 member 1): score 0.31; CTD; 3 papers
- ABAT (4-aminobutyrate aminotransferase): score 0.30; CTD; 1 papers
- ACAT1 (acetyl-CoA acetyltransferase 1): score 0.30; CTD; 1 papers
- ACHE (acetylcholinesterase (Yt blood group)): score 0.30; CTD; 2 papers
- ADCYAP1 (adenylate cyclase activating polypeptide 1): score 0.30; CTD; 1 papers
- ADORA2A (adenosine A2a receptor): score 0.30; CTD; 1 papers
- ADRA1B (adrenoceptor alpha 1B): score 0.30; CTD; 1 papers
- AGT (angiotensinogen): score 0.30; CTD; 1 papers
- ALAD (aminolevulinate dehydratase): score 0.30; CTD; 1 papers
- ALPL (alkaline phosphatase, biomineralization associated): score 0.30; CTD; 2 papers
- APEX1 (apurinic/apyrimidinic endodeoxyribonuclease 1): score 0.30; CTD; 1 papers
- APOE (apolipoprotein E): score 0.30; CTD; 1 papers
- ATP7A (ATPase copper transporting alpha): score 0.30; CTD; 1 papers
- BCHE (butyrylcholinesterase): score 0.30; CTD; 3 papers
- BDNF (brain derived neurotrophic factor): score 0.30; CTD; 3 papers
- CAT (catalase): score 0.30; CTD; 3 papers
- CCK (cholecystokinin): score 0.30; CTD; 1 papers
- CHAT (choline O-acetyltransferase): score 0.30; CTD; 1 papers
- CHRM1 (cholinergic receptor muscarinic 1): score 0.30; CTD; 5 papers
- CHRNA3 (cholinergic receptor nicotinic alpha 3 subunit): score 0.30; CTD; 1 papers
- CHRNA4 (cholinergic receptor nicotinic alpha 4 subunit): score 0.30; CTD; 2 papers
- CHRNA5 (cholinergic receptor nicotinic alpha 5 subunit): score 0.30; CTD; 2 papers
- CHRNA7 (cholinergic receptor nicotinic alpha 7 subunit): score 0.30; CTD; 5 papers
- CHRNB4 (cholinergic receptor nicotinic beta 4 subunit): score 0.30; CTD; 2 papers
- CLU (clusterin): score 0.30; CTD; 1 papers
- ABCC2 (ATP binding cassette subfamily C member 2): score 0.30; CTD; 1 papers
- CNR1 (cannabinoid receptor 1): score 0.30; CTD; 1 papers
- CRH (corticotropin releasing hormone): score 0.30; CTD; 6 papers
- CYP11A1 (cytochrome P450 family 11 subfamily A member 1): score 0.30; CTD; 1 papers
- DRD1 (dopamine receptor D1): score 0.30; CTD; 2 papers
- DRD2 (dopamine receptor D2): score 0.30; CTD; 3 papers
- DRD3 (dopamine receptor D3): score 0.30; CTD; 1 papers
- FAAH (fatty acid amide hydrolase): score 0.30; CTD; 1 papers
- FGF2 (fibroblast growth factor 2): score 0.30; CTD; 1 papers
- FOXG1 (forkhead box G1): score 0.30; CTD; 1 papers
- FOS (Fos proto-oncogene, AP-1 transcription factor subunit): score 0.30; CTD; 4 papers
- GABRA5 (gamma-aminobutyric acid type A receptor subunit alpha5): score 0.30; CTD; 1 papers
- GAD2 (glutamate decarboxylase 2): score 0.30; CTD; 2 papers
- GAMT (guanidinoacetate N-methyltransferase): score 0.30; CTD; 1 papers
- GNB3 (G protein subunit beta 3): score 0.30; CTD; 1 papers
- GRIK1 (glutamate ionotropic receptor kainate type subunit 1): score 0.30; CTD; 1 papers
- HTR1A (5-hydroxytryptamine receptor 1A): score 0.30; CTD; 3 papers
- HTR1B (5-hydroxytryptamine receptor 1B): score 0.30; CTD; 1 papers
- IDH2 (isocitrate dehydrogenase (NADP(+)) 2): score 0.30; CTD; 1 papers
- IFNB1 (interferon beta 1): score 0.30; CTD; 1 papers
- IL1B (interleukin 1 beta): score 0.30; CTD; 1 papers
- IL6 (interleukin 6): score 0.30; CTD; 1 papers
- IMPA1 (inositol monophosphatase 1): score 0.30; CTD; 1 papers
- INS (insulin): score 0.30; CTD; 2 papers
- KCNA2 (potassium voltage-gated channel subfamily A member 2): score 0.30; CTD; 1 papers
- KCNJ11 (potassium inwardly rectifying channel subfamily J member 11): score 0.30; CTD; 1 papers
- KCNQ2 (potassium voltage-gated channel subfamily Q member 2): score 0.30; CTD; 1 papers
- LETM1 (leucine zipper and EF-hand containing transmembrane protein 1): score 0.30; CTD; 1 papers
- MECP2 (methyl-CpG binding protein 2): score 0.30; CTD; 1 papers
- MT3 (metallothionein 3): score 0.30; CTD; 1 papers
- NGF (nerve growth factor): score 0.30; CTD; 1 papers
- NGFR (nerve growth factor receptor): score 0.30; CTD; 1 papers
- NOS1 (nitric oxide synthase 1): score 0.30; CTD; 1 papers
- NOS2 (nitric oxide synthase 2): score 0.30; CTD; 1 papers
- OPRK1 (opioid receptor kappa 1): score 0.30; CTD; 2 papers
- OPRM1 (opioid receptor mu 1): score 0.30; CTD; 2 papers
- OXT (oxytocin/neurophysin I prepropeptide): score 0.30; CTD; 6 papers
- PAM (peptidylglycine alpha-amidating monooxygenase): score 0.30; CTD; 1 papers
- PDYN (prodynorphin): score 0.30; CTD; 1 papers
- POLG (DNA polymerase gamma, catalytic subunit): score 0.30; CTD; 2 papers
- POMC (proopiomelanocortin): score 0.30; CTD; 6 papers
- PRKCD (protein kinase C delta): score 0.30; CTD; 1 papers
- PTGS2 (prostaglandin-endoperoxide synthase 2): score 0.30; CTD; 1 papers
- PVALB (parvalbumin): score 0.30; CTD; 1 papers
- REST (RE1 silencing transcription factor): score 0.30; CTD; 1 papers
- SLC1A1 (solute carrier family 1 member 1): score 0.30; CTD; 1 papers
- SLC6A1 (solute carrier family 6 member 1): score 0.30; CTD; 1 papers
- SLC6A2 (solute carrier family 6 member 2): score 0.30; CTD; 1 papers
- SLC8A1 (solute carrier family 8 member A1): score 0.30; CTD; 1 papers
- SLC8A3 (solute carrier family 8 member A3): score 0.30; CTD; 1 papers
- SOD2 (superoxide dismutase 2): score 0.30; CTD; 1 papers
- SST (somatostatin): score 0.30; CTD; 3 papers
- SSTR2 (somatostatin receptor 2): score 0.30; CTD; 1 papers
- CDKL5 (cyclin dependent kinase like 5): score 0.30; CTD; 1 papers
- SYN2 (synapsin II): score 0.30; CTD; 1 papers
- TBCD (tubulin folding cofactor D): score 0.30; CTD; 1 papers
- TCF4 (transcription factor 4): score 0.30; CTD; 1 papers
- TRH (thyrotropin releasing hormone): score 0.30; CTD; 2 papers
- TSC1 (TSC complex subunit 1): score 0.30; CTD; 1 papers
- TSC2 (TSC complex subunit 2): score 0.30; CTD; 2 papers
- SLC30A1 (solute carrier family 30 member 1): score 0.30; CTD; 1 papers
- MPDZ (multiple PDZ domain crumbs cell polarity complex component): score 0.30; CTD; 1 papers
- NRP2 (neuropilin 2): score 0.30; CTD; 1 papers
- SIGMAR1 (sigma receptor chaperone 1): score 0.30; CTD; 1 papers
- PNKP (polynucleotide kinase 3'-phosphatase): score 0.30; CTD; 1 papers
- GHRL (ghrelin and obestatin prepropeptide): score 0.30; CTD; 1 papers
- RBFOX1 (RNA binding fox-1 homolog 1): score 0.30; CTD; 1 papers
- CNNM2 (cyclin and CBS domain divalent metal cation transport mediator 2): score 0.30; CTD; 1 papers
- PLPPR1 (phospholipid phosphatase related 1): score 0.30; CTD; 1 papers
- SLC17A7 (solute carrier family 17 member 7): score 0.30; CTD; 1 papers
- SLC12A5 (solute carrier family 12 member 5): score 0.30; CTD; 1 papers
- MIB1 (MIB E3 ubiquitin protein ligase 1): score 0.30; CTD; 1 papers
- PIGM (phosphatidylinositol glycan anchor biosynthesis class M): score 0.30; CTD; 1 papers
- HCN1 (hyperpolarization activated cyclic nucleotide gated potassium channel 1): score 0.30; CTD; 1 papers

UMLS: C0751494
